Gene-disease associations from all sources, text mining included, DisGeNET
Organism: Homo sapiens
Each line gives the genes, then the name.

MYOT -> Reduced maximal inspiratory pressure
SLC22A5 -> Reduced muscle carnitine level
COL6A1, COL6A2, COL6A3, TTN, TTN-AS1 -> Reduced muscle collagen VI
FKRP -> Reduced muscle fiber merosin
XIAP, SH2D1A, WIPF1, UNC13D -> Reduced natural killer cell activity
DNMT3B, IL2RG, PGM3 -> Reduced natural killer cell count
JAG1, GUCY2C -> Reduced number of intrahepatic bile ducts
UMPS -> Reduced orotidine 5-prime phosphate decarboxylase activity
PAH -> Reduced phenylalanine hydroxylase activity
FOXP3 -> Reduced proportion of CD4-negative, CD8-negative, alpha-beta regulatory T cells
IL2RG -> Reduced proportion of naive T cells
PROS1, DPM1 -> Reduced protein S activity
F2 -> Reduced prothrombin activity
F2, VKORC1 -> Reduced prothrombin antigen
GFI1B -> Reduced prothrombin consumption
VWF, NBEAL2 -> Reduced quantity of Von Willebrand factor
ADA -> Reduced red cell adenosine deaminase activity
PKLR -> Reduced red cell pyruvate kinase activity
BSND, NIPBL -> Reduced renal corticomedullary differentiation
PMM2 -> Reduced thyroxin-binding globulin
VWF, NBEAL2 -> Reduced von Willebrand factor activity
MOCS1, XDH -> Reduced xanthine dehydrogenase activity
FHL1, PDLIM5, HMGCR, LIM2, NFATC1 -> Reducing-body myopathy
RAC2, SLC35C1 -> Reduction of neutrophil motility
PLP1 -> Reduction of oligodendroglia
NPR2 -> Redundant skin on fingers
FH -> Reed syndrome
ALB -> Refeeding Syndrome
IGHE -> Reflex Epilepsy, Reading
HLA-A, NTRK2, TRPV1, NR2E3, BTG3 -> Reflex Sympathetic Dystrophy
AGTR1, SLC6A2 -> Reflex bradycardia
ABAT, CHRNB2, PMP22, ATXN7, TTPA -> Reflex, Acoustic, Abnormal
ABAT, CHRNB2, PMP22, ATXN7, TTPA -> Reflex, Anal, Absent
ABAT, CHRNB2, PMP22, ATXN7, TTPA -> Reflex, Anal, Decreased
ABAT, CHRNB2, PMP22, ATXN7, TTPA -> Reflex, Ankle, Abnormal
ABAT, CHRNB2, PMP22, ATXN7, TTPA -> Reflex, Ankle, Decreased
ABAT, CHRNB2, PMP22, ATXN7, TTPA -> Reflex, Biceps, Abnormal
ABAT, CHRNB2, PMP22, ATXN7, TTPA -> Reflex, Biceps, Absent
ABAT, CHRNB2, PMP22, ATXN7, TTPA -> Reflex, Biceps, Decreased
ABAT, CHRNB2, PMP22, ATXN7, TTPA -> Reflex, Corneal, Absent
